Organism: Homo sapiens
Source: miEAA, GO Annotations indirect mature

microRNAs (43):
hsa-miR-1228-3p, hsa-miR-1288-5p, hsa-miR-136-3p, hsa-miR-1909-5p, hsa-miR-2681-3p, hsa-miR-323b-3p, hsa-miR-329-3p, hsa-miR-362-3p, hsa-miR-3622a-3p, hsa-miR-3622b-3p, hsa-miR-3667-3p, hsa-miR-371b-3p, hsa-miR-371b-5p, hsa-miR-373-5p, hsa-miR-4287, hsa-miR-4290, hsa-miR-4299, hsa-miR-4330, hsa-miR-4456, hsa-miR-4490, hsa-miR-452-3p, hsa-miR-4685-3p, hsa-miR-4774-5p, hsa-miR-505-3p, hsa-miR-5088-3p,
hsa-miR-5100, hsa-miR-5189-3p, hsa-miR-526b-5p, hsa-miR-548q, hsa-miR-615-3p, hsa-miR-616-5p, hsa-miR-6512-3p, hsa-miR-6516-3p, hsa-miR-652-5p, hsa-miR-670-3p, hsa-miR-6720-5p, hsa-miR-6849-3p, hsa-miR-6865-3p, hsa-miR-6890-3p, hsa-miR-766-3p, hsa-miR-7978, hsa-miR-8485, hsa-miR-96-3p

microRNA set: dITP diphosphatase activity (GO:0035870)
